Organism: Mus musculus
Source: DIANA-TarBase v9

Targets supported by HITS-CLIP (2):
Pim1 Sbno1

microRNA: mmu-miR-1946b
